# camera-type eye morphogenesis

Organism: Sus scrofa
Source: Gene Ontology annotations
Aspect: biological process
Evidence codes: IBA biological aspect of ancestor; IEA electronic annotation

The process in which the anatomical structures of the eye are generated and organized. The camera-type eye is an organ of sight that receives light through an aperture and focuses it through a lens, projecting it on a photoreceptor field.

Genes annotated directly (5):
- C5H12orf57 (chromosome 5 C12orf57 homolog): involved in, IEA
- SOX11 (SRY-box transcription factor 11): involved in, IBA
- SOX12 (SRY-box transcription factor 12): involved in, IBA
- SOX4 (SRY-box transcription factor 4): involved in, IBA
- TENM3 (teneurin transmembrane protein 3): involved in, IEA

Further genes annotated to more specific terms (36):
ATF4, CRB1, CRB2, DLL1, EPHA2, FOXE3, FOXF2, HIPK1, HIPK2, LCTL, LHX1, LRP5, MEGF11, NRL, PHACTR4, PITX2, PITX3, PROM1, PROX1, PROX2, PTF1A, PTPRM, RBP4, RDH13, RP1,
RS1, SAMD7, SIX3, SOX9, STRA6, TDRD7, TFAP2B, TH, TSPAN12, TWIST1, ZHX2

Identifier: GO:0048593
Synonyms: camera-style eye morphogenesis
Parent terms: is a eye morphogenesis; part of camera-type eye development
Child terms with annotated genes: lens morphogenesis in camera-type eye (10); embryonic camera-type eye morphogenesis (10); retina morphogenesis in camera-type eye (23); iris morphogenesis (4); ciliary body morphogenesis (1)
